Organism: Saccharomyces cerevisiae S288C
Source: Saccharomyces Genome Database phenotype annotations

Genes whose perturbation gives this phenotype (1):
- ACT1 (actin): reduction of function, classical genetics, different aggregation of [PIN +], diffused small foci, "micro dots" PMID:32426863

Phenotype: prion formation: abnormal
The conversion from the state of being prion-free to the state of having prions.
